Organism: Sus scrofa
Source: Gene Ontology annotations
Aspect: cellular component
Evidence codes: IBA biological aspect of ancestor; IEA electronic annotation

Genes annotated directly (2):
- BMF (Bcl2 modifying factor): part of, IBA
- MYO16: part of, IEA; IBA

Genes annotated directly: part of, IEA (41):
A0A287AMU3, A0A8W4FFN5, CCDC102A, CGN, CGNL1, F1SSA6, LOC100736765, MYH1, MYH11, MYH13, MYH14, MYH15, MYH2, MYH3, MYH4, MYH7, MYH7B, MYH8, MYH9, MYO10, MYO15B, MYO18A, MYO18B, MYO19, MYO1A,
MYO1B, MYO1C, MYO1D, MYO1E, MYO1F, MYO1G, MYO1H, MYO3B, MYO5A, MYO5B, MYO5C, MYO6, MYO7A, MYO7B, MYO9A, MYO9B

Further genes annotated to more specific terms (6):
- A0A8W4FN58
- CETN3 (centrin 3)
- MYL3
- MYL4
- MYL6
- MYL9

GO term: myosin complex
A protein complex, formed of one or more myosin heavy chains plus associated light chains and other proteins, that functions as a molecular motor; uses the energy of ATP hydrolysis to move actin filaments or to move vesicles or other cargo on fixed actin filaments; has magnesium-ATPase activity and binds actin. Myosin classes are distinguished based on sequence features of the motor, or head, domain, but also have distinct tail regions that are believed to bind specific cargoes.
Identifier: GO:0016459
Parent terms: is a protein-containing complex; part of actin cytoskeleton
Child terms with annotated genes: myosin II complex (19); unconventional myosin complex (1)
